endosome to plasma membrane protein transport
Arabidopsis thaliana, Gene Ontology annotations

The directed movement of proteins from the endosome to the plasma membrane in transport vesicles.

Identifier: GO:0099638
Parent terms: is a intracellular protein transport; is a endocytic recycling; is a establishment of protein localization to plasma membrane; is a protein localization to plasma membrane
Aspect: biological process
Evidence codes: IBA biological aspect of ancestor; IMP mutant phenotype

Genes annotated directly (4):
- AT1G15130 (Endosomal targeting BRO1-like domain-containing protein): acts upstream of or within, IMP PMID:26342016
- VPS35C (VPS35 homolog C): involved in, IBA
- VPS35B (VPS35 homolog B): involved in, IBA
- VPS35A (vacuolar protein sorting-associated 35A-like protein): involved in, IBA
